Organism: Homo sapiens
Source: Rat Genome Database disease ontology annotations
Evidence codes: EXP inferred from experiment; IAGP association of genotype and phenotype; ISS sequence or structural similarity

Genes annotated directly (2):
- ERCC2 (ERCC excision repair 2, TFIIH core complex helicase subunit): IAGP from ClinVar PMID:25741868
- XPC (XPC complex subunit, DNA damage recognition and repair factor): EXP from CTD; IAGP from ClinVar; IAGP from OMIM; 23 more

Disease: xeroderma pigmentosum group C
A xeroderma pigmentosum characterized by increased propensity to develop malignant melanoma that has material basis in mutation in the XPC gene on chromosome 3p25.
Identifier: DOID:0110844
Synonyms: Xeroderma Pigmentosum, Complementation Group C; xeroderma pigmentosum III; XP3; XPC; XPCC; XP group C
Parent terms: is a xeroderma pigmentosum
